Neutrophilic Asthma
Homo sapiens, Harmonizome dataset DisGeNET Gene-Disease Associations

Link: https://www.disgenet.org/browser/0/1/0/C2363774
Set type: disease
Association: gene-disease associations curated from genetic association studies
Measurement: genetic association by data aggregation from genome-wide association and other genetic association studies

Genes (39):
- IL33 (interleukin 33)
- IL7 (interleukin 7)
- AGER (advanced glycosylation end-product specific receptor)
- IL17A (interleukin 17A)
- IL17F (interleukin 17F)
- TNFAIP3 (TNF alpha induced protein 3)
- IL1A (interleukin 1 alpha)
- NLRC4 (NLR family CARD domain containing 4)
- CPA4 (carboxypeptidase A4)
- DNASE1L3 (deoxyribonuclease 1L3)
- EIF2AK3 (eukaryotic translation initiation factor 2 alpha kinase 3)
- ALPL (alkaline phosphatase, biomineralization associated)
- CD40 (CD40 molecule)
- MIF (macrophage migration inhibitory factor)
- TNF (tumor necrosis factor)
- CXCR2 (C-X-C motif chemokine receptor 2)
- LPIN1 (lipin 1)
- NLRP3 (NLR family pyrin domain containing 3)
- MEFV (MEFV innate immunity regulator, pyrin)
- METTL9 (methyltransferase 9, His-X-His N1(pi)-histidine)
- IL33R (interleukin 33 receptor)
- IL10 (interleukin 10)
- PDAP1 (PDGFA associated protein 1)
- DEFA1 (defensin alpha 1)
- ELANE (elastase, neutrophil expressed)
- IFNB1 (interferon beta 1)
- REG3A (regenerating family member 3 alpha)
- CPA3 (carboxypeptidase A3)
- RP9 (RP9 pre-mRNA splicing factor)
- S100A9 (S100 calcium binding protein A9)
- RUNX1 (RUNX family transcription factor 1)
- IL1B (interleukin 1 beta)
- CTSG (cathepsin G)
- CXCL1 (C-X-C motif chemokine ligand 1)
- HMGB1 (high mobility group box 1)
- ATF4 (activating transcription factor 4)
- CXCL8 (C-X-C motif chemokine ligand 8)
- IL6 (interleukin 6)
- MOK (MOK protein kinase)
